Gene list: H3K4me1_T-cell acute lymphoblastic leukemia_hg19_1
Species: Homo sapiens
Database: Harmonizome dataset ENCODE Histone Modification Site Profiles
Set type: histone modification site profile
Association: gene-histone modification site profile associations by modification of histone near gene in cell line
Measurement: histone DNA-binding by ChIP-seq

Genes (2162):
AAAS, AACS, AADAC, AAGAB, AAMDC, AAMP, AANAT, AAR2, AARS2, AARSD1, AASDH, AASDHPPT, AATF, ABAT, ABCA11P, ABCA12, ABCA15P, ABCA17P, ABCA2, ABCA3, ABCA5, ABCA7, ABCB10, ABCB6, ABCB7,
ABCB8, ABCB9, ABCC10, ABCC5, ABCC8, ABCD1, ABCD2, ABCD4, ABCE1, ABCF2, ABCF3, ABCG1, ABCG4, ABHD10, ABHD11, ABHD12, ABHD12B, ABHD13, ABHD15, ABHD16B, ABHD17A, ABHD17C, ABHD18, ABHD2, ABHD3,
ABHD4, ABHD5, ABHD6, ABI1, ABI2, ABI3, ABL1, ABL2, ABLIM2, ABRACL, ABT1, ABTB1, ABTB2, ACAA1, ACACA, ACAD10, ACAD11, ACAD8, ACAD9, ACADM, ACADS, ACADSB, ACADVL, ACAP1, ACAP2,
ACAP3, ACAT1, ACAT2, ACBD3, ACBD4, ACBD5, ACBD7, ACD, ACE, ACER2, ACER3, ACIN1, ACKR3, ACLY, ACO1, ACO2, ACOT13, ACOT2, ACOT7, ACOT8, ACOX1, ACOX3, ACOXL, ACP2, ACP6,
ACSF3, ACSL1, ACSL3, ACSM3, ACSS2, ACTA2, ACTB, ACTL6A, ACTMAP, ACTN1, ACTN4, ACTR10, ACTR1A, ACTR1B, ACTR2, ACTR3B, ACTR5, ACTR6, ACTR8, ACTRT3, ACVR1, ACVR1B, ACVR2B, ACY1, ACY3,
ACYP1, ACYP2, ADA, ADAM10, ADAM15, ADAM17, ADAM19, ADAM22, ADAMTS10, ADAMTS14, ADAMTS2, ADAMTS6, ADAR, ADARB2, ADAT1, ADAT2, ADAT3, ADCK1, ADCK2, ADCK5, ADCY3, ADCY4, ADD1, ADGRA2, ADGRA3,
ADGRB2, ADGRE2, ADGRE5, ADGRF3, ADGRG5, ADGRG7, ADGRL1, ADH5, ADHFE1, ADI1, ADIPOR2, ADISSP, ADK, ADM, ADNP, ADNP2, ADO, ADPGK, ADPRM, ADPRS, ADRB1, ADRM1, ADSL, ADSS1, AFF4,
AFG3L1P, AFMID, AFTPH, AGA, AGBL2, AGBL3, AGBL5, AGER, AGFG1, AGFG2, AGGF1, AGK, AGL, AGO1, AGO2, AGO3, AGO4, AGPAT2, AGPAT3, AGPAT4, AGPS, AGRN, AGRP, AGTPBP1, AGTRAP,
AHCTF1, AHCY, AHCYL2, AHI1, AHNAK, AHNAK2, AHR, AHSA1, AHSG, AIDA, AIG1, AIMP1, AIMP2, AIP, AJM1, AJUBA, AK7, AK8, AK9, AKAP1, AKAP10, AKAP11, AKAP13, AKAP5, AKAP7,
AKAP8, AKAP8L, AKAP9, AKIP1, AKIRIN1, AKIRIN2, AKNAD1, AKR1A1, AKR1B1, AKR7A2, AKT1, AKT1S1, AKT2, AKT3, AKTIP, ALAD, ALAS1, ALCAM, ALDH16A1, ALDH18A1, ALDH1B1, ALDH4A1, ALDH5A1, ALDH6A1, ALDH9A1,
ALDOA, ALG1, ALG10, ALG10B, ALG11, ALG12, ALG14, ALG2, ALG3, ALG5, ALG6, ALG8, ALG9, ALKBH1, ALKBH2, ALKBH3, ALKBH4, ALKBH5, ALKBH6, ALKBH7, ALKBH8, ALMS1, ALPK1, ALPK3, ALS2,
ALS2CL, ALYREF, AMACR, AMBRA1, AMD1, AMDHD1, AMER1, AMFR, AMIGO1, AMIGO2, AMMECR1L, AMN1, AMOT, AMOTL2, AMPD2, AMPD3, AMZ2P1, ANAPC1, ANAPC10, ANAPC11, ANAPC13, ANAPC15, ANAPC2, ANAPC4, ANAPC5,
ANAPC7, ANG, ANGEL1, ANGEL2, ANGPTL5, ANKDD1A, ANKFY1, ANKH, ANKHD1, ANKHD1-EIF4EBP3, ANKIB1, ANKLE2, ANKMY2, ANKRA2, ANKRD10, ANKRD11, ANKRD12, ANKRD13C, ANKRD16, ANKRD17, ANKRD20A11P, ANKRD20A5P, ANKRD24, ANKRD26, ANKRD27,
ANKRD28, ANKRD30BL, ANKRD31, ANKRD33, ANKRD35, ANKRD36, ANKRD36B, ANKRD37, ANKRD39, ANKRD40, ANKRD42, ANKRD46, ANKRD49, ANKRD52, ANKRD54, ANKRD6, ANKS1A, ANKS3, ANKS6, ANKZF1, ANO10, ANO6, ANO8, ANP32A, ANP32B,
ANP32E, ANTXR1, ANXA1, ANXA11, ANXA2, ANXA2P2, ANXA2R, ANXA3, ANXA4, ANXA6, ANXA7, ANXA9, AOAH, AOPEP, AOX2P, AP1AR, AP1B1, AP1G1, AP1G2, AP1M1, AP1S1, AP1S2, AP1S3, AP2A1, AP2A2,
AP2B1, AP2M1, AP2S1, AP3D1, AP3M1, AP3M2, AP3S2, AP4B1, AP4E1, AP4M1, AP4S1, AP5M1, AP5S1, AP5Z1, APAF1, APBA2, APBA3, APBB1, APBB3, APCDD1, APEH, APEX1, APEX2, APH1A, APH1B,
APIP, APLF, APLN, APLNR, APLP1, APLP2, APOA1, APOA5, APOBEC2, APOBEC3B, APOBEC3C, APOBEC3D, APOBEC3F, APOBEC3G, APOBEC3H, APOBEC4, APOBR, APOF, APOL1, APOL3, APOL6, APOO, APOOL, APPBP2, APPL1,
APPL2, APTX, AQP3, AQP4, AQP4-AS1, AQP5, AQR, ARAF, ARAP1, ARAP2, ARAP3, ARCN1, AREL1, ARF1, ARF3, ARF4, ARF6, ARFGAP1, ARFGAP2, ARFGAP3, ARFGEF1, ARFGEF2, ARFIP2, ARFRP1, ARG2,
ARHGAP1, ARHGAP10, ARHGAP11B, ARHGAP12, ARHGAP18, ARHGAP19, ARHGAP19-SLIT1, ARHGAP22, ARHGAP23, ARHGAP26, ARHGAP29, ARHGAP30, ARHGAP31, ARHGAP33, ARHGAP42, ARHGDIA, ARHGDIG, ARHGEF16, ARHGEF17, ARHGEF18, ARHGEF3, ARHGEF40, ARHGEF6, ARHGEF9, ARID1B,
ARID2, ARID3A, ARID4A, ARID5A, ARID5B, ARIH1, ARIH2, ARIH2OS, ARK2N, ARL1, ARL13B, ARL14EP, ARL15, ARL16, ARL2, ARL2-SNX15, ARL2BP, ARL3, ARL4D, ARL5A, ARL5B, ARL6, ARL6IP4, ARL6IP5, ARL8A,
ARL8B, ARMC1, ARMC10, ARMC12, ARMC2, ARMC5, ARMC6, ARMC8, ARMC9, ARMCX3, ARMCX6, ARMH1, ARMH3, ARMH4, ARNT, ARPC1A, ARPC1B, ARPC3, ARPC4, ARPC4-TTLL3, ARPC5L, ARPP19, ARRB2, ARRDC1, ARRDC1-AS1,
ARRDC2, ARRDC3, ARSA, ARSB, ARSK, ARVCF, ASAH1, ASAP1, ASAP2, ASAP3, ASB1, ASB13, ASB16-AS1, ASB2, ASB3, ASB6, ASB7, ASB8, ASB9, ASCC2, ASF1A, ASF1B, ASGR1, ASH2L, ASIC1,
ASIC2, ASL, ASNSD1, ASPH, ASPHD1, ASPHD2, ASPM, ASPSCR1, ASXL1, ASXL2, ATAD1, ATAD2B, ATAD3A, ATAD3B, ATAD5, ATE1, ATF1, ATF2, ATF3, ATF5, ATF6B, ATF7, ATG10, ATG101, ATG13,
ATG14, ATG16L1, ATG16L2, ATG2A, ATG2B, ATG3, ATG4A, ATG4B, ATG4C, ATG4D, ATG5, ATG7, ATG9A, ATIC, ATL1, ATL2, ATL3, ATMIN, ATOH8, ATOX1, ATP11A, ATP11B, ATP11C, ATP13A1, ATP13A2,
ATP1A1-AS1, ATP1A3, ATP1B1, ATP1B2, ATP1B3, ATP2A1, ATP2A2, ATP2B4, ATP2C1, ATP5F1C, ATP5IF1, ATP5MC1, ATP5MC3, ATP5ME, ATP5MF, ATP5MF-PTCD1, ATP5MG, ATP5MJ, ATP5PB, ATP5PD, ATP5PF, ATP5PO, ATP6AP1, ATP6AP2, ATP6V0A1,
ATP6V0A2, ATP6V0B, ATP6V0CP3, ATP6V0D1, ATP6V0E1, ATP6V1A, ATP6V1C1, ATP6V1D, ATP6V1E1, ATP6V1F, ATP6V1H, ATP7A, ATP7B, ATP8A1, ATP8B1, ATP8B2, ATP8B3, ATP9B, ATPAF1, ATPAF2, ATR, ATRAID, ATRIP, ATRN, ATRNL1,
ATRX, ATXN1, ATXN10, ATXN1L, ATXN2, ATXN2L, ATXN3, ATXN7, ATXN7L1, ATXN7L2, ATXN7L3, ATXN7L3B, AUH, AUNIP, AUP1, AURKA, AURKAIP1, AURKB, AUTS2, AVEN, AVL9, AVPI1, AVPR1A, AVPR2, AXDND1,
AXIN2, AZGP1P1, AZI2, AZIN1, AZIN2, B2M, B3GALNT2, B3GALT6, B3GAT3, B3GLCT, B3GNT1, B3GNT7, B4GALT1, B4GALT3, B4GALT4, B4GALT5, B4GALT6, B4GALT7, B9D1, B9D2, BABAM1, BABAM2, BACC1, BACE1, BACE2,
BACH1, BACH2, BAD, BAG1, BAG2, BAG3, BAG4, BAG5, BAHD1, BAIAP2, BAIAP3, BAK1, BANF1, BAP1, BARD1, BARHL1, BATF, BATF2, BATF3, BAX, BAZ1A, BAZ2A, BAZ2B, BBIP1, BBLN,
BBOF1, BBS1, BBS10, BBS12, BBS2, BBS4, BBS5, BBS7, BBS9, BBX, BCAN, BCAP29, BCAP31, BCAS2, BCAS3, BCAS4, BCAT1, BCAT2, BCCIP, BCDIN3D, BCHE, BCKDHA, BCKDHB, BCKDK, BCL2A1,
BCL2L12, BCL2L13, BCL2L15, BCL3, BCL6, BCL6B, BCL7A, BCL7B, BCL7C, BCL9, BCO1, BCRP2, BCRP3, BCS1L, BDH2, BDNF-AS, BDP1, BECN1, BEGAIN, BEND3, BEST1, BET1, BET1L, BEX4, BFAR,
BHLHA9, BHLHE41, BICD1, BICD2, BICDL1, BID, BIK, BIN1, BIN2, BIN3, BIRC2, BIRC5, BIRC6, BIVM-ERCC5, BKGD, BLCAP, BLM, BLMH, BLOC1S1, BLOC1S1-RDH5, BLOC1S2, BLOC1S3, BLOC1S4, BLOC1S5, BLOC1S5-TXNDC5,
BLOC1S6, BLVRA, BLVRB, BLZF1, BMAL1, BMAL2, BMF, BMP1, BMP4, BMP8A, BMPR1A, BMPR1B, BMPR2, BMS1, BMS1P4, BNC2, BNIP1, BNIP2, BNIP3L, BOD1L1, BOLA3, BOLA3-DT, BOP1, BORA, BORCS6,
BORCS7, BORCS7-ASMT, BPGM, BPHL, BPI, BPNT1, BPTF, BRAF, BRAP, BRAT1, BRCA1, BRCC3, BRD1, BRD3, BRD8, BRD9, BRDT, BRF1, BRF2, BRI3, BRI3BP, BRICD5, BRIP1, BRIX1, BRK1,
BRMS1, BRMS1L, BROX, BRPF1, BRSK1, BRWD1, BRWD1-AS1, BSCL2, BSDC1, BSG, BSN, BSN-DT, BSPRY, BST1, BST2, BTBD10, BTBD19, BTBD2, BTBD3, BTBD6, BTBD7, BTBD8, BTBD9, BTD, BTF3,
BTG1, BTG3, BTN2A1, BTN2A2, BTN2A3P, BTN3A1, BTN3A2, BTN3A3, BTRC, BUB1B, BUD13, BUD31, BZW1, BZW2, C10orf105, C10orf55, C10orf88, C10orf95, C11orf24, C11orf40, C11ORF48, C11orf58, C11orf65, C11orf68, C11orf71,
C11orf91, C11orf96, C12orf42, C12orf43, C12orf57, C12orf60, C14orf119, C14orf93, C15orf40, C15orf61, C15orf62, C16orf46, C16orf54, C16orf86, C16orf95, C17orf100, C17orf58, C17orf75, C18ORF21, C18orf32, C18orf54, C19orf12, C19orf25, C19orf44, C19orf47,
C19orf48P, C19orf53, C1D, C1GALT1, C1GALT1C1, C1orf122, C1orf159, C1orf174, C1orf198, C1orf21, C1orf216, C1orf220, C1orf50, C1orf52, C1orf53, C1orf56, C1orf74, C1QBP, C1QC, C1QL1, C1QL4, C1QTNF1, C1QTNF6, C1R, C1RL,
C1RL-AS1, C20orf144, C20orf203, C20orf96, C21orf91, C22orf15, C22orf23, C22orf39, C22orf46P, C2CD2, C2CD3, C2CD4B, C2CD4C, C2orf15, C2orf42, C2orf68, C2orf69, C2orf76, C3AR1, C3orf38, C4orf33, C4orf36, C4orf46, C5orf15, C5orf22,
C5orf24, C5orf34, C6orf118, C6orf120, C6orf52, C6orf89, C7orf25, C8G, C8orf33, C8orf58, C8orf76, C9orf163, C9orf40, C9orf43, C9orf50, C9orf72, CA11, CA13, CA14, CA5BP1, CA6, CAAP1, CAB39, CAB39L, CABIN1,
CABLES1, CABLES2, CABP1, CACFD1, CACNA1C, CACNA1S, CACNB1, CACTIN, CACUL1, CADM4, CAGE1, CAHM, CALCB, CALCOCO1, CALCRL, CALHM2, CALM1, CALM2, CALM3, CALR, CALR3, CALU, CAMK1D, CAMK2D, CAMK2G,
CAMK2N2, CAMKK1, CAMKK2, CAMKMT, CAMKV, CAMLG, CAMSAP1, CAMSAP2, CAMTA1, CAMTA2, CAND1, CAND2, CANT1, CANX, CAP1, CAPN1, CAPN10, CAPN11, CAPN15, CAPN5, CAPN7, CAPNS1, CAPRIN1, CAPRIN2, CAPS2,
CAPZA1, CAPZB, CARD11, CARD16, CARD17P, CARD19, CARD8, CARF, CARHSP1, CARM1, CARS1, CASC2, CASC3, CASK, CASKIN1, CASKIN2, CASP1, CASP12, CASP3, CASP4, CASP6, CASP7, CASP8, CASP8AP2, CASP9,
CAST, CAT, CATSPER4, CATSPERD, CATSPERE, CATSPERG, CBFA2T2, CBFA2T3, CBL, CBLB, CBLL1, CBLN3, CBR3, CBR4, CBX1, CBX2, CBX3P2, CBX4, CBX6, CBX7, CBY1, CC2D1B, CC2D2B, CCAR1, CCDC102A,
CCDC102B, CCDC121, CCDC122, CCDC124, CCDC126, CCDC127, CCDC134, CCDC136, CCDC137, CCDC14, CCDC141, CCDC142, CCDC144BP, CCDC146, CCDC148, CCDC149, CCDC15, CCDC150, CCDC157, CCDC159, CCDC163, CCDC167, CCDC171, CCDC174, CCDC180,
CCDC181, CCDC184, CCDC186, CCDC22, CCDC24, CCDC28A, CCDC28B, CCDC32, CCDC38, CCDC39, CCDC40, CCDC42, CCDC43, CCDC47, CCDC51, CCDC57, CCDC59, CCDC6, CCDC61, CCDC66, CCDC7, CCDC70, CCDC71, CCDC71L, CCDC73,
CCDC74A, CCDC77, CCDC78, CCDC82, CCDC83, CCDC85B, CCDC85C, CCDC86, CCDC87, CCDC88B, CCDC9, CCDC90B, CCDC92, CCDC93, CCL25, CCL27, CCM2, CCNC, CCNDBP1, CCNE1, CCNF, CCNG1, CCNH, CCNI, CCNJ,
CCNJL, CCNK, CCNO, CCNT1, CCNT2, CCNYL1, CCP110, CCR1, CCR2, CCR3, CCRL2, CCS, CCT2, CCT3, CCT4, CCT5, CCT6A2P, CCT6A3P, CCT6B, CCT7, CCT8, CCZ1, CCZ1B, CD109, CD151,
CD164, CD180, CD19, CD1A, CD1B, CD1C, CD1D, CD2, CD248, CD27, CD274, CD2AP, CD2BP2, CD300A, CD320, CD37, CD3D, CD3G, CD4, CD46, CD52, CD55, CD58, CD59, CD63,
CD69, CD7, CD70, CD72, CD79B, CD8A, CD99L2, CDAN1, CDC123, CDC14A, CDC16, CDC20, CDC20B, CDC23, CDC25A, CDC25B, CDC25C, CDC26, CDC34, CDC37, CDC37L1, CDC42, CDC42BPG, CDC42EP2, CDC42EP3,
CDC42EP4, CDC42SE2, CDC45, CDC5L, CDC6, CDCA2, CDCA3, CDCA4, CDCA7, CDCA8, CDH15, CDH17, CDH2, CDH24, CDIN1, CDIPT, CDK1, CDK10, CDK11A, CDK11B, CDK12, CDK16, CDK17, CDK18, CDK19,
CDK2AP1, CDK5, CDK5R1, CDK5RAP1, CDK5RAP2, CDK5RAP3, CDK7, CDK8, CDK9, CDKAL1, CDKL1, CDKL4, CDKL5, CDKN2AIP, CDKN2C, CDKN2D, CDKN3, CDNF, CDON, CDR2L, CDS2, CDV3, CEACAM1, CEACAM21, CEBPB,
CEBPE, CEBPG, CEBPZ, CECR3, CELF1, CELF5, CELSR2, CEMP1, CENATAC, CENPB, CENPBD1P, CENPE, CENPF, CENPH, CENPI, CENPK, CENPM, CENPO, CENPQ, CENPS, CENPS-CORT, CENPT, CENPV, CEP104, CEP112,
CEP120, CEP126, CEP131, CEP135, CEP162, CEP164, CEP19, CEP192, CEP250, CEP290, CEP350, CEP41, CEP55, CEP63, CEP68, CEP72, CEP76, CEP83, CEP85, CEP89, CEP97, CERCAM, CERK, CERS2, CERS5,
CERS6, CERT1, CES2, CES3, CETN2, CETN3, CETN4P, CFAP107, CFAP119, CFAP184, CFAP206, CFAP210, CFAP263, CFAP276, CFAP298, CFAP36, CFAP410, CFAP418, CFAP52, CFAP53, CFAP57, CFAP58, CFAP61, CFAP68, CFAP77,
CFAP97, CFDP1, CFH, CFL1, CFL1P1, CFL2, CFLAR-AS1, CFP, CGGBP1, CGN, CGRRF1, CH25H, CHAC1, CHAC2, CHAF1A, CHAF1B, CHAMP1, CHCHD10, CHCHD2, CHCHD3, CHCHD4, CHCHD6, CHD1L, CHD2, CHD3,
CHD6, CHD8, CHD9, CHEK2, CHERP, CHFR, CHIC1, CHKA, CHKB, CHKB-CPT1B, CHLSN, CHM, CHMP1A, CHMP1B, CHMP2B, CHMP3, CHMP4A, CHMP4B, CHMP4C, CHMP5, CHMP6, CHN1, CHN2, CHORDC1, CHP1,
CHPF, CHPF2, CHPT1, CHRAC1, CHRNA3, CHRNA5, CHRNA6, CHRNB1, CHRNB2, CHRNE, CHST10, CHST12, CHST13, CHST14, CHST15, CHST7, CHTF18, CHTF8, CHUK, CHURC1, CHURC1-FNTB, CIAO1, CIAPIN1, CIB1, CIB2,
CIDECP1, CIMIP2C, CIMIP5, CIMIP6, CINP, CIPC, CIRSR, CISD1, CISD2, CISD3, CIT, CITED2, CIZ1, CKAP2L, CKAP4, CKB, CKM, CKS2, CLASP1, CLASP2, CLASRP, CLBA1, CLCA1, CLCC1, CLCF1,
CLCN2, CLCN3, CLCN6, CLCN7, CLDN12, CLDN7, CLDND1, CLDND2, CLEC11A, CLEC12A, CLEC16A, CLEC2B, CLEC4A, CLGN, CLHC1, CLIC2, CLIC3, CLIC4, CLIP1, CLIP2, CLIP4, CLK1, CLK2, CLK4, CLMB,
CLMN, CLN3, CLN5, CLN6, CLN8, CLNS1A, CLOCK, CLP1, CLPB, CLPP, CLPTM1, CLPX, CLSTN1, CLSTN3, CLTA, CLTB, CLTC, CLTCL1, CLUH, CLUHP3, CLYBL, CMAHP, CMAS, CMC4, CMPK1,
CMPK2, CMSS1, CMTM2, CMTM4, CMTM6, CMTM8, CMTR1, CMTR2, CNBP, CNEP1R1, CNIH1, CNIH2, CNIH4, CNKSR2, CNN2, CNOT1, CNOT10, CNOT11, CNOT2, CNOT3, CNOT4, CNOT8, CNPPD1, CNPY2, CNPY3,
CNPY4, CNST, CNTD1, CNTLN, CNTROB, COA1, COA3, COA4, COA5, COA6, COA7, COA8, COBLL1, COG1, COG2, COG3, COG4, COG5, COG6, COG7, COG8, COIL, COL16A1, COL1A1, COL27A1,
COL5A1, COL6A1, COL6A4P1, COL8A2, COL9A2, COLGALT1, COLQ, COMMD1, COMMD10, COMMD2, COMMD3, COMMD3-BMI1, COMMD4, COMMD5, COMMD6, COMMD7, COMMD8, COMMD9, COMT, COMTD1, COPA, COPB1, COPB2, COPE, COPG1,
COPG2, COPRS, COPS3, COPS4, COPS5, COPS7A, COPS8, COPZ1, COQ10A, COQ10B, COQ2, COQ3, COQ4, COQ5, COQ6, COQ7, COQ8A, COQ8B, COQ9, CORIN, CORO1C, CORO2A, CORO6, CORO7, CORO7-PAM16,
COTL1, COX10, COX11, COX14, COX15, COX16, COX17, COX18, COX19, COX4I1, COX5A, COX5B, COX6A1, COX6B1, COX6C, COX7A2, COX7A2L, COX7B, COX7C, COX8A, COX8C, CP, CPA6, CPAP, CPD,
CPEB2, CPEB3, CPEB4, CPED1, CPLANE1, CPLX3, CPN2, CPNE1, CPNE2, CPNE3, CPNE5, CPNE7, CPOX, CPPED1, CPS1, CPSF1, CPSF2, CPSF3, CPSF4, CPT1A, CPT2, CPTP, CR1, CRABP2, CRACR2A,
CRACR2B, CRADD, CRAMP1, CRAT, CRCP, CREB1, CREB3, CREB3L2, CREB3L3, CREBL2, CREBRF, CREBZF, CREG1, CREG2, CRELD1, CRELD2, CREM, CRIP2, CRIPT, CRISPLD2, CRK, CRKL, CRLF2, CRLS1, CROCC,
CROT, CRTAP, CRTC1, CRTC3, CRY1, CRY2, CRYGN, CRYL1, CRYM, CRYZ, CRYZL1, CS, CSAD, CSDE1, CSF1, CSF3, CSGALNACT1, CSGALNACT2, CSK, CSMD3, CSNK1G1, CSNK1G2, CSNK2A2, CSPP1, CSRNP2,
CSRP1, CST7, CST9, CSTB, CSTF1, CSTF2, CSTF2T, CSTF3, CSTPP1, CTBP1, CTBP2, CTBS, CTC1, CTDNEP1, CTDP1, CTDSP2, CTDSPL, CTDSPL2, CTH, CTHRC1, CTIF, CTLA4, CTNNAL1, CTNNB1, CTNNBIP1,
CTNNBL1, CTNND1, CTNS, CTPS1, CTPS2, CTR9, CTRB1, CTSA, CTSG, CTSH, CTSK, CTSO, CTSS, CTSZ, CTTN, CTTNBP2NL, CTU1, CTU2, CTXN1, CUEDC2, CUL1, CUL2, CUL3, CUL4A, CUL5,
CUL7, CUL9, CUTC, CUX1, CWC15, CWC25, CWC27, CWF19L1, CWF19L2, CXCL1, CXCL16, CXCL2, CXCL3, CXCL8, CXCR1, CXCR3, CXorf38, CXorf58, CYB561A3, CYB561D1, CYB5A, CYB5B, CYB5D1, CYB5D2, CYB5R1,
CYB5R4, CYB5R5, CYBA, CYBB, CYBC1, CYBRD1, CYC1, CYCS, CYFIP1, CYFIP2, CYP20A1, CYP2S1, CYP2U1, CYP3A43, CYP46A1, CYP4V2, CYP51A1, CYREN, CYS1, CYSLTR1, CYSLTR2, CYSRT1, CYSTM1, CYTH1, CYTH2,
CYTH3, CYTH4, CZIB, D2HGDH, DAAM1, DACH1, DACT3, DAD1, DAGLB, DANCR, DAP, DAP3, DAPK2, DAPK3, DAPL1, DAZAP1, DAZAP2, DBF4, DBF4B, DBH, DBI, DBIL5P, DBN1, DBNDD1, DBNDD2,
DBNL, DBP, DBR1, DBT, DCAF10, DCAF11, DCAF15, DCAF17, DCAF4, DCAF5, DCAF6, DCAF7, DCAKD, DCBLD2, DCDC1, DCLK3, DCLRE1A, DCLRE1B, DCLRE1C, DCP1A, DCP1B, DCPH1, DCPS, DCTN1, DCTN2,
DCTN3, DCTN4, DCTN5, DCTN6, DCTPP1, DCUN1D1, DCUN1D2, DCUN1D3, DCUN1D4, DCUN1D5, DCXR, DDA1, DDAH1, DDAH2, DDB1, DDB2, DDHD1, DDHD2, DDI2, DDIT3, DDIT4L, DDN, DDO, DDOST, DDRGK1,
DDX1, DDX10, DDX11, DDX11L2, DDX12P, DDX17, DDX18, DDX19A, DDX20, DDX23, DDX25, DDX27, DDX28, DDX39A, DDX39B, DDX3X, DDX41, DDX42, DDX46, DDX47, DDX49, DDX50, DDX51, DDX52, DDX54,
DDX55, DDX56, DDX59, DDX6, DDX60, DDX60L, DEAF1, DECR1, DEDD, DEDD2, DEF8, DEFB4A, DEFB4B, DEGS1, DELEC1, DENND1A, DENND1C, DENND3, DENND4A, DENND4B, DENND5A, DENND5B, DENND6A, DENND6B, DENR,
DEPDC1, DEPDC1B, DEPDC4, DEPTOR, DERA, DERL2, DERL3, DESI1, DESI2, DET1, DEXI, DFFA, DFFB, DGAT1, DGCR6, DGCR6L, DGKA, DGKD, DGKE, DGKH, DGKQ, DGKZ, DGLUCY, DHCR24, DHDDS,
DHDH, DHFR, DHFR2, DHODH, DHPS, DHRS1, DHRS11, DHRS12, DHRS13, DHRS3, DHRS4, DHRS4-AS1, DHRS4L1, DHRS7, DHRS7B, DHRSX, DHTKD1, DHX29, DHX30, DHX33, DHX34, DHX35, DHX37, DHX38, DHX40,
DMAC2, DMAC2L, DNAAF19, DNAAF8, DNAAF9, DNAI7, DOCK8-AS1, DORIP1, DRC12, DRC2, EMSY, EOLA1, EOLA2, EPCIP-AS1, EPOP, ERG28, ESS2, FAAP100, FAAP24, FAM241A, FERRY3, FIMP1, FMC1, FNDC11, FSAF1,
GOLM2, GON7, GPAT4, GRK3, GSDME, HAPSTR1, HDIP1, HIKESHI, HPF1, HROB, IFT38, IFTAP, ILRUN, INTS11, INTS13, INTS15, INTS6L, JAML, KICS2, KNL1, KYAT1, LIAT1, LINC01621, LINC02210, LINC02693,
LINC02694, LINC02870, LINC02875, LINC02908, LINC02909, LINC02913, LINC02914, LINC03040, LINC03042, LTAP1, MACIR, MAIP1, MAPDA, MCUB, METTL26, MICOS13, MIR1915HG, MIR3667HG, MISO1, MIX23, MOSMO, MRNIP, MTNAP1, MTRES1, MTRFR,
MYG1, NAXD, NAXE, NCBP3, NDUFAF8, NICOL1, NKAPD1, NOCT, NOPCHAP1, ODAD1, ODAD2, ODAD3, ODR4, PALM2AKAP2, PAXX, PCOTH, PEX39, PGGHG, PHAF1, PIERCE1, PJVK, POLR1G, PRMT2IP, QNG1, RAB5IF,
RBIS, REX1BD, RHEX, RIGI, RIMOC1, RMC1, RMP64, RPP38-DT, RTL10, RUSF1, S1PR3, SAMTOR, SELENOH, SGF29, SHFL, SHLD1, SHOC1, SLF1, SLIRP-OT1, SMIM29, SNHG32, SPACA9, SPINDOC, SPMIP4, SPOUT1,
SPRING1, STEEP1, STMP1, SVBP, TASL, TEDC1, TEDC2, TIMM29, TLE5, TMEM250, TMEM266, TMEM267, TMEM268, TOP6BL, TRAPPC14, TRIR, TRMO, TSLIG2, TWNK, UQCC6, UTP4, VMA22, VPS35L, VPS50, VSIR,
WASHC3, WDCP, XTBD1, YJU2, YJU2B, YWHAH-AS1, ZFTA, ZFTRAF1, ZNG1A, ZNG1B, ZNG1C, ZNG1E
